Organism: Homo sapiens
Source: miEAA, NPInter mature

microRNAs (40):
hsa-miR-1200, hsa-miR-1237-3p, hsa-miR-125b-5p, hsa-miR-135a-5p, hsa-miR-135b-3p, hsa-miR-152-3p, hsa-miR-1827, hsa-miR-183-3p, hsa-miR-186-3p, hsa-miR-216a-3p, hsa-miR-222-3p, hsa-miR-27a-3p, hsa-miR-27b-3p, hsa-miR-3133, hsa-miR-3140-3p, hsa-miR-342-3p, hsa-miR-4264, hsa-miR-4282, hsa-miR-4311, hsa-miR-4323, hsa-miR-4324, hsa-miR-454-3p, hsa-miR-539-5p, hsa-miR-548a-5p, hsa-miR-548b-3p,
hsa-miR-548c-3p, hsa-miR-548d-3p, hsa-miR-548h-5p, hsa-miR-548i, hsa-miR-548j-5p, hsa-miR-548n, hsa-miR-548p, hsa-miR-548w, hsa-miR-559, hsa-miR-592, hsa-miR-599, hsa-miR-652-3p, hsa-miR-664a-3p, hsa-miR-766-3p, hsa-miR-873-5p

microRNA set: CEBPG
